# myofibril

Organism: Homo sapiens
Source: Harmonizome dataset GO Cellular Component Annotations 2015
Set type: cellular component

The contractile element of skeletal and cardiac muscle; a long, highly organized bundle of actin, myosin, and other proteins that contracts by a sliding filament mechanism. (Gene Ontology, GO_0030016)

Genes (24):
- ABLIM2 (actin binding LIM protein family member 2)
- ACTG1 (actin gamma 1)
- ANKRD23 (ankyrin repeat domain 23)
- ARHGEF25 (Rho guanine nucleotide exchange factor 25)
- CALD1 (caldesmon 1)
- CAPN3 (calpain 3)
- KCNJ8 (potassium inwardly rectifying channel subfamily J member 8)
- MYBPC1 (myosin binding protein C1)
- MYH13 (myosin heavy chain 13)
- MYH15 (myosin heavy chain 15)
- MYH2 (myosin heavy chain 2)
- MYH4 (myosin heavy chain 4)
- MYH6 (myosin heavy chain 6)
- MYL1 (myosin light chain 1)
- MYL2 (myosin light chain 2)
- MYOD1 (myogenic differentiation 1)
- OBSCN (obscurin, cytoskeletal calmodulin and titin-interacting RhoGEF)
- PDE4D (phosphodiesterase 4D)
- PDE4DIP (phosphodiesterase 4D interacting protein)
- PSMA6 (proteasome 20S subunit alpha 6)
- SCO1 (synthesis of cytochrome C oxidase 1)
- SCO2 (synthesis of cytochrome C oxidase 2)
- TWF1 (twinfilin actin binding protein 1)
- TWF2 (twinfilin actin binding protein 2)

Link: http://amigo.geneontology.org/amigo/term/GO:0030016
